# dosage compensation complex

Organism: Drosophila melanogaster
Source: Gene Ontology annotations
Aspect: cellular component
Evidence codes: IDA direct assay; IEA electronic annotation

A protein or protein-RNA complex that localizes to one or more of the sex chromosome(s), where it acts to normalize transcription between different sexes.

Genes annotated directly (3):
- lncRNA:roX2 (long non-coding RNA on the X 2): part of, IEA
- msl-1 (male-specific lethal 1): part of, IDA PMID:16462942
- msl-2 (male-specific lethal 2): part of, IDA PMID:16462942

Further genes annotated to more specific terms (5):
JIL-1, lncRNA:roX1, msl-3, mle, mof

Identifier: GO:0046536
Parent terms: is a nuclear protein-containing complex; part of chromatin; part of sex chromosome
Child terms with annotated genes: X chromosome located dosage compensation complex, transcription activating (8)
